Disease: cold-induced sweating syndrome 1
Species: Homo sapiens
Database: Alliance of Genome Resources disease annotations
Description: A cold-induced sweating syndrome that has material basis in homozygous or compound heterozygous mutation in the CRLF1 gene on chromosome 19p13 and is characterized in the neonatal period by orofacial weakness with impaired sucking and swallowing resulting in poor feeding necessitating medical intervention.
Identifier: DOID:0080329
Synonyms: CISS1; Crisponi/cold-induced sweating syndrome 1
Parent terms: is a cold-induced sweating syndrome
Evidence codes: IAGP association of genotype and phenotype

Associated genes (1):
- CRLF1 (cytokine receptor like factor 1): implicated, IAGP
